microRNA set: defecation (GO:0030421)
Species: Mus musculus
Database: miEAA, GO Annotations indirect mature

microRNAs (5):
mmu-miR-124-3p, mmu-miR-24-3p, mmu-miR-324-3p, mmu-miR-7b-5p, mmu-miR-9-5p
